microRNA set: RP11-48O20.4
Species: Homo sapiens
Database: miEAA, NPInter mature

microRNAs (3):
- hsa-miR-106a-3p
- hsa-miR-133b
- hsa-miR-511-5p
